Bipolar cells, Eye
Homo sapiens, singleCellBase

Papers: Integration of eQTL and a Single-Cell Atlas in the Human Eye Identifies Causal Genes for Age-Related Macular Degeneration
Tissue: Eye

Markers, PMID 31995762 (1):
- GRM6 (glutamate metabotropic receptor 6)
